Organism: Sus scrofa
Source: Gene Ontology annotations
Aspect: biological process
Evidence codes: IEA electronic annotation

Genes annotated directly: involved in, IEA (4):
FEZF1, FEZF2, LHX1, PLXNA4

Further genes annotated to more specific terms (66):
AKIRIN2, AQP1, BLOC1S2, BTBD3, C5H12orf57, CCDC85C, CDK5R1, CSF1R, DAB2IP, DISC1, DRAXIN, EPHB2, EPHB3, ERBB4, FAT4, FOXB1, FUT1, FXR1, GSX2, INHBA, KCNA1, KIF14, KIF26A, LAMB1, LRRK2,
MCPH1, MDK, MFSD2A, NARS1, NCAPG2, NEUROD1, NFIB, NTRK2, NUMB, NUMBL, OGDH, PAFAH1B1, PALS1, PROX1, RHOA, ROBO1, ROBO2, RTN4, RTN4R, RTN4RL2, SALL1, SALL3, SCT, SEMA3A, SEMA6B,
SIX3, SLIT2, SMC2, SMC4, SRGAP2, SUN1, SZT2, TBR1, TMEM108, TRAPPC9, TSKU, TUBB2B, UQCRQ, WDR62, WNT5A, ZMIZ1

GO term: telencephalon development
The process whose specific outcome is the progression of the telencephalon over time, from its formation to the mature structure. The telencephalon is the paired anteriolateral division of the prosencephalon plus the lamina terminalis from which the olfactory lobes, cerebral cortex, and subcortical nuclei are derived.
Identifier: GO:0021537
Synonyms: cerebrum development
Parent terms: is a animal gross anatomical part developmental process; part of forebrain development
Child terms with annotated genes: pallium development (42); subpallium development (2); lateral ventricle development (3); anterior commissure morphogenesis (2); telencephalon regionalization (1); olfactory lobe development (14); telencephalon cell migration (14); corpus callosum development (7)
